Gene list: tertiary granule lumen
Species: Homo sapiens
Database: Harmonizome dataset GO Cellular Component Annotations 2023
Link: http://amigo.geneontology.org/amigo/term/GO:1904724
Set type: cellular component
Association: gene-cellular component associations from curated gene annotations
Measurement: association by literature curation

Genes (54):
GGH, IDH1, CXCL1, CSTB, CST3, ORM1, GOLGA7, HBB, NIT2, LRG1, PPBP, YPEL5, CANT1, ALDOA, CTSH, PGLYRP1, LTA4H, CDA, QSOX1, CRISP3, CFP, SPTAN1, CAMP, ALDOC, GSDMD,
CTSS, ARMC8, PTPN6, CYFIP1, HP, OSCAR, PRSS3, ASAH1, MMP9, DBNL, PRG3, TCN1, OLFM4, TNFAIP6, PITX3, CTSD, TIMP2, FTH1, CNN2, CHIT1, MMP8, FOLR3, LYZ, B2M, LTF,
FLG2, QPCT, PGM1, ILF2
